# UC-K12-6 iModulon

Organism: Escherichia coli K-12 MG1655
Source: iModulonDB, dataset modulome
Method: independent component analysis of an RNA expression compendium
Expression variance explained: 0.19%

Member genes:
- cspB (b1557): Qin prophage; cold shock-like protein CspB [Transcription]
- cspC (b1823): stress protein, member of the CspA family [Transcription]
- yqgD (b2941): DUF2684 domain-containing protein YqgD [Function unknown]
- yidZ (b3711): putative LysR-type transcriptional regulator YidZ [Transcription]
- yieE (b3712): putative phosphopantetheinyl transferase [Coenzyme transport and metabolism]
- yieF (b3713): chromate reductase [Function unknown]
- adeP (b3714): adenine:H(+) symporter [Function unknown]
- yieH (b3715): 6-phosphogluconate phosphatase [Function unknown]
- cbrB (b3716): putative inner membrane protein
- cbrC (b3717): UPF0167 family colicin E2 tolerance protein CbrC [Function unknown]
- yieK (b3718): putative glucosamine-6-phosphate deaminase YieK [Carbohydrate transport and metabolism]
- bglF (b3722): beta-glucoside specific PTS enzyme II/BglG kinase/BglG phosphatase [Carbohydrate transport and metabolism]

Function: Unknown
Category: Unknown
